# response to fungus

Organism: Macaca mulatta
Source: Gene Ontology annotations
Aspect: biological process
Evidence codes: IEA electronic annotation

Any process that results in a change in state or activity of a cell or an organism (in terms of movement, secretion, enzyme production, gene expression, etc.) as a result of a stimulus from a fungus.

Genes annotated directly (1):
- MYO1F (myosin IF): involved in, IEA

Further genes annotated to more specific terms (32):
GAPDH IL17A IL36RN ELANE CLEC4C NLRP10 CX3CR1 RNASE7 RTD1B DEFB4 IL17RC CLEC4E MPO CLEC7A BCL10 DEFB136 CLEC6A CLEC4A CARD9 S100A12 PLCG2 SCIMP FAM3A LTF RTD1A
HRG RARRES2 JAGN1 DEFB114 ARG1 SYK CLEC4D

Identifier: GO:0009620
Synonyms: response to fungi
Parent terms: is a response to other organism
Child terms with annotated genes: response to yeast (2); response to molecule of fungal origin (3); detection of fungus (2); defense response to fungus (31)
